Organism: Homo sapiens
Source: Harmonizome dataset GeneRIF Biological Term Annotations
Set type: biological term
Association: gene-biological term associations from literature-supported statements describing functions of genes
Measurement: association by literature curation

Genes (102):
ABCA1 AKT1 ALCAM APOD ARHGDIB ATF5 BAP1 BATF2 BCL2 BHMT BRAF BRCA1 BRCA2 BTG2 CA9 CCNE1 CD24 CD44 CD47 CD8A CDH3 CDKN1A CDKN2A CHEK2 CIZ1
CRP CTNNB1 CTSB CXCL12 CXCR4 CYP19A1 CYP2E1 CYP3A4 DCC EIF3H EIF4E EPAS1 ERBB2 ERG ESR1 EZH2 FGFR2 FOXM1 FOXP3 GAPDH GHSR HIF1A HOPX HSF1 HSPA5
HSPD1 IFNA1 IGFBP3 IL24 KPNA2 KRAS LIFR MAGEA3 MAGEA6 MCPH1 MELK MIR126 MIR21 MKI67 MSLN MTHFR NMU NR1I2 NTSR1 OPRM1 PCA3 PCNA PIK3CA POSTN POU2F1
PPL PRAME PRKAA1 PSCA PSME1 PTPRC RPS19BP1 RPSA S100A9 SERPINE1 SETD2 SIGMAR1 SIRT1 SLCO1B3 SP1 SPARC SSBP2 TCF21 TERT TGFBR1 TIMP2 TMSB10 TNFSF10 TP53 UBE2C
UPK2 VEGFA

Gene set: cancerspecific
